GO term: perinuclear endoplasmic reticulum membrane
Species: Candidozyma auris
Database: Gene Ontology annotations
Description: The membrane of the perinuclear endoplasmic reticulum, which is the portion of endoplasmic reticulum, the intracellular network of tubules and cisternae, that occurs near the nucleus.
Identifier: GO:1990578
Synonyms: perinuclear ER membrane
Parent terms: is a organelle membrane; part of endoplasmic reticulum membrane; part of perinuclear endoplasmic reticulum
Aspect: cellular component
Evidence codes: IEA electronic annotation

Genes annotated directly (2):
- B9J08_001612: located in, IEA
- B9J08_005351: located in, IEA
